Gene list: MFN2
Species: Homo sapiens
Database: Harmonizome dataset Pathway Commons Protein-Protein Interactions
Description: mitofusin 2. This gene encodes a mitochondrial membrane protein that participates in mitochondrial fusion and contributes to the maintenance and operation of the mitochondrial network. This protein is involved in the regulation of vascular smooth muscle cell proliferation, and it may play a role in the pathophysiology of obesity. Mutations in this gene cause Charcot-Marie-Tooth disease type 2A2, and hereditary motor and sensory neuropathy VI, which are both disorders of the peripheral nervous system. Defects in this gene have also been associated with early-onset stroke. Two transcript variants encoding the same protein have been identified. [provided by RefSeq, Jul 2008] (NCBI Entrez Gene Database, 9927)
Link: http://www.ncbi.nlm.nih.gov/gene/9927
Set type: interacting protein
Association: protein-protein associations from low-throughput or high-throughput protein-protein interaction data
Measurement: association by data aggregation

Genes (52):
- BAK1 (BCL2 antagonist/killer 1)
- BUB3 (BUB3 mitotic checkpoint protein)
- C1orf116 (chromosome 1 open reading frame 116)
- CAD (carbamoyl-phosphate synthetase 2, aspartate transcarbamylase, and dihydroorotase)
- CCT6A (chaperonin containing TCP1 subunit 6A)
- CPSF7 (cleavage and polyadenylation specific factor 7)
- CSNK1D (casein kinase 1 delta)
- DCAF7 (DDB1 and CUL4 associated factor 7)
- DGKA (diacylglycerol kinase alpha)
- DHX8 (DEAH-box helicase 8)
- DNAJA2 (DnaJ heat shock protein family (Hsp40) member A2)
- DOCK9 (dedicator of cytokinesis 9)
- EPB41L5 (erythrocyte membrane protein band 4.1 like 5)
- ERBIN (erbb2 interacting protein)
- HSPA1B (heat shock protein family A (Hsp70) member 1B)
- HUWE1 (HECT, UBA and WWE domain containing E3 ubiquitin protein ligase 1)
- ITGB4 (integrin subunit beta 4)
- KLF5 (KLF transcription factor 5)
- LEMD3 (LEM domain containing 3)
- LRRK2 (leucine rich repeat kinase 2)
- MAPK9 (mitogen-activated protein kinase 9)
- MARCHF5 (membrane associated ring-CH-type finger 5)
- MAVS (mitochondrial antiviral signaling protein)
- MFN1 (mitofusin 1)
- MTCH1 (mitochondrial carrier 1)
- OPA1 (OPA1 mitochondrial dynamin like GTPase)
- PCID2 (PCI domain containing 2)
- PRKN (parkin RBR E3 ubiquitin protein ligase)
- PSPC1 (paraspeckle component 1)
- RIN1 (Ras and Rab interactor 1)
- SACK1G (scaffolding CK1 anchoring protein G)
- SIK3 (SIK family kinase 3)
- SKI (SKI proto-oncogene)
- SKIL (SKI like proto-oncogene)
- SLC25A3 (solute carrier family 25 member 3)
- SLC25A5 (solute carrier family 25 member 5)
- SLC25A6 (solute carrier family 25 member 6)
- SMAD2 (SMAD family member 2)
- SMAD3 (SMAD family member 3)
- SMAD4 (SMAD family member 4)
- SMURF2 (SMAD specific E3 ubiquitin protein ligase 2)
- SNW1 (SNW domain containing 1)
- SQOR (sulfide quinone oxidoreductase)
- TCHP (trichoplein keratin filament binding)
- U2AF2 (U2 small nuclear RNA auxiliary factor 2)
- UBC (ubiquitin C)
- UBE2N (ubiquitin conjugating enzyme E2 N)
- VCP (valosin containing protein)
- WRNIP1 (WRN helicase interacting protein 1)
- WWP2 (WW domain containing E3 ubiquitin protein ligase 2)
- YY1 (YY1 transcription factor)
- ZFYVE9 (zinc finger FYVE-type containing 9)
